microRNA set: protein urmylation (GO:0032447)
Species: Mus musculus
Database: miEAA, GO Annotations indirect mature

microRNAs (2):
mmu-miR-1938, mmu-miR-1953
